Gene list: arthritis, juvenile rheumatoid; autoimmune diseases; celiac disease; chronic childhood arthritis; diabetes mellitus, insulin-dependent; diabetes mellitus, type 1
Species: Homo sapiens
Database: Harmonizome dataset GAD Gene-Disease Associations
Description: disease cluster belonging to disease group immune (Genetic Association Database)
Set type: disease
Association: gene-disease associations curated from genetic association studies
Measurement: genetic association by data aggregation from genome-wide association and other genetic association studies

Genes (14):
- ATXN2 (ataxin 2)
- BACH2 (BACH transcriptional regulator 2)
- CCR3 (C-C motif chemokine receptor 3)
- CTSH (cathepsin H)
- ERBB3 (erb-b2 receptor tyrosine kinase 3)
- IFIH1 (interferon induced with helicase C domain 1)
- IL12A (interleukin 12A)
- IL18RAP (interleukin 18 receptor accessory protein)
- INS (insulin)
- LPP (LIM domain containing preferred translocation partner in lipoma)
- RGS1 (regulator of G protein signaling 1)
- SH2B3 (SH2B adaptor protein 3)
- TAGAP (T cell activation RhoGTPase activating protein)
- UBASH3A (ubiquitin associated and SH3 domain containing A)
